# anterior uveitis

Organism: Rattus norvegicus
Source: Rat Genome Database disease ontology annotations
Evidence codes: IDA direct assay; IEP expression pattern; ISO sequence orthology

Inflammation of the anterior uvea comprising the iris, angle structures, and the ciliary body. Manifestations of this disorder include ciliary injection, exudation into the anterior chamber, iris changes, and adhesions between the iris and lens (posterior synechiae). Intraocular pressure may be increased or reduced.

Genes annotated directly (15):
- C3 (complement C3): IEP PMID:16751365; ISO PMID:6610667
- Ccl2 (C-C motif chemokine ligand 2): IEP PMID:9404715; ISO PMID:16950632 | susceptibility, ISO PMID:16280979
- Ccl3 (C-C motif chemokine ligand 3): IEP PMID:12144807
- Ccr1 (C-C motif chemokine receptor 1): IEP PMID:11687534
- Ccr5 (C-C motif chemokine receptor 5): IEP PMID:15790900
- Cd59b (CD59b molecule): IDA PMID:16751365
- Cfb (complement factor B): ISO PMID:22714898; ISO PMID:6610667
- Cfh (complement factor H): ISO PMID:22714898
- Ifng (interferon gamma): ISO PMID:10227812
- Il1rn (interleukin 1 receptor antagonist): ISO PMID:19693263
- Nos2 (nitric oxide synthase 2): IEP PMID:21976127
- RT1-CE13 (RT1 class I, locus CE13): ISO PMID:16899524
- Tlr2 (toll-like receptor 2): ISO PMID:17389503
- Tlr4 (toll-like receptor 4): ISO PMID:17389503; ISO PMID:21264236
- Tnf (tumor necrosis factor): ISO PMID:15851552

Shown not to apply (2):
- C2 (complement C2): no association, ISO PMID:22714898
- Cfb : no association, ISO PMID:22714898

Further genes annotated to more specific terms (70):
- Abcb1a (ATP binding cassette subfamily B member 1A)
- Ace (angiotensin I converting enzyme)
- Adipoq (adiponectin, C1Q and collagen domain containing)
- Ahr (aryl hydrocarbon receptor)
- Akr1b1 (aldo-keto reductase family 1 member B1)
- Apoa1 (apolipoprotein A1)
- Apob (apolipoprotein B)
- Cat (catalase)
- Cd40lg (CD40 ligand)
- Cdk6 (cyclin-dependent kinase 6)
- Clec2m (C-type lectin domain family 2, member M)
- Cpb2 (carboxypeptidase B2)
- Crp (C-reactive protein)
- Ctla4 (cytotoxic T-lymphocyte-associated protein 4)
- Cyp1a1 (cytochrome P450, family 1, subfamily a, polypeptide 1)
- Dhcr7 (7-dehydrocholesterol reductase)
- Edn1 (endothelin 1)
- Erap1 (endoplasmic reticulum aminopeptidase 1)
- Fas (Fas cell surface death receptor)
- Fcgr3a (Fc gamma receptor 3A)
- Fut2 (fucosyltransferase 2)
- Hmox1 (heme oxygenase 1)
- Icam1 (intercellular adhesion molecule 1)
- Ikbkg (inhibitor of nuclear factor kappa B kinase regulatory subunit gamma)
- Il10 (interleukin 10)
- Il17a (interleukin 17A)
- Il18 (interleukin 18)
- Il18r1 (interleukin 18 receptor 1)
- Il1a (interleukin 1 alpha)
- Il1b (interleukin 1 beta)
- Il2 (interleukin 2)
- Il21r (interleukin 21 receptor)
- Il23r (interleukin 23 receptor)
- Il4 (interleukin 4)
- Il6 (interleukin 6)
- Irf8 (interferon regulatory factor 8)
- Itga2 (integrin subunit alpha 2)
- Itgal (integrin subunit alpha L)
- Itgam (integrin subunit alpha M)
- Itgb2 (integrin subunit beta 2)
- Mbl2 (mannose binding lectin 2)
- Mefv (MEFV innate immunity regulator, pyrin)
- Mir155 (microRNA 155)
- Mmp2 (matrix metallopeptidase 2)
- Mmp9 (matrix metallopeptidase 9)
- Nat2 (N-acetyltransferase 2)
- Nlrp3 (NLR family, pyrin domain containing 3)
- Nod2 (nucleotide-binding oligomerization domain containing 2)
- Nos3 (nitric oxide synthase 3)
- Pon1 (paraoxonase 1)
- Proz (protein Z, vitamin K-dependent plasma glycoprotein)
- Pstpip1 (proline-serine-threonine phosphatase-interacting protein 1)
- Ptpn22 (protein tyrosine phosphatase, non-receptor type 22)
- RT1-Bb (RT1 class II, locus Bb)
- RT1-Db1 (RT1 class II, locus Db1)
- RT1-M5 (RT1 class Ib, locus M5)
- Serpine1 (serpin family E member 1)
- Serpinf1 (serpin family F member 1)
- Slc11a1 (solute carrier family 11 member 1)
- Sod1 (superoxide dismutase 1)
- Stat3 (signal transducer and activator of transcription 3)
- Stat4 (signal transducer and activator of transcription 4)
- Tgfb1 (transforming growth factor, beta 1)
- Thbd (thrombomodulin)
- Tlr3 (toll-like receptor 3)
- Tnfrsf1a (TNF receptor superfamily member 1A)
- Vdr (vitamin D receptor)
- Vegfa (vascular endothelial growth factor A)
- Vim (vimentin)
- Vwf (von Willebrand factor)

Identifier: DOID:1407
Parent terms: is a panuveitis
Child terms with annotated genes: Behcet's disease (75); iritis (1); Acute Anterior Uveitis (5); Chronic Anterior Uveitis (1); iridocyclitis (4)
